# sickle cell disease

Organism: Rattus norvegicus
Source: Alliance of Genome Resources disease annotations
Evidence codes: IEA electronic annotation

A blood protein disease that is characterized by chronic hemolytic anemia and intermittent vaso-occlusive events that result in tissue ischemia leading to acute and chronic pain as well as organ damage that can affect any organ system, resulting from the replacement of one of the beta-globin subunits in hemoglobin with atypical hemoglobin molecules called hemoglobin S which can distort red blood cells into a sickle or crescent shape. Sickle cell disease subtypes should include a detailed genotypic description for the hemoglobin molecules (e.g., Hb S/S, Hb S/C, Hb S/β0-thalassemia).

Associated genes (4):
- Hbb-b1 (hemoglobin, beta adult major chain): implicated via orthology, IEA based on HBB (Hsa)
- Hbb-bt (hemoglobin, beta adult t chain): implicated via orthology, IEA based on HBB (Hsa)
- Hbbl1 (hemoglobin subunit beta like 1): implicated via orthology, IEA based on HBB (Hsa)
- Hp (haptoglobin): marker via orthology, IEA based on HP (Hsa)

Further genes annotated to more specific terms (43):
Ackr1, Alad, Apob, Bcl11a, C3, Cd36, Cd40lg, Cfb, Cttn, Cyp2c24, Cyp2c55, Cyp2c6, Cyp2c66, F2, F3, Gch1, Gpx1, Gstm1, Gstm2, Gstt1, Hba-a1, Hba-a2, Hba-a3, Hbe1, Hbe2,
Hbg1, Hk1, Hmbs, Hmox1, Mbl2, Mthfr, Nos3, Nppb, Pecam1, Pgf, Pon1, RT1-B, RT1-Bb, Slc4a1, Spta1, Tgfb1, Tnf, Vegfa

Identifier: DOID:0081445
Synonyms: HB SS DISEASE; sickle cell diseases; sickle cell disorder; sickle cell disorders
Parent terms: is a hemoglobinopathy; is a blood protein disease
Child terms with annotated genes: sickle cell anemia (46)
